GO term: NADP+ catabolic process
Species: Pseudomonas aeruginosa PAO1
Database: Gene Ontology annotations
Description: The chemical reactions and pathways resulting in the breakdown of nicotinamide adenine dinucleotide phosphate (NADP+), a coenzyme that interconverts with its reduced form, NADPH, in many redox and biosynthetic reactions.
Identifier: GO:0006742
Synonyms: NADP (oxidized) catabolic process; NADP (oxidized) catabolism; NADP (reduced) catabolic process; NADP (reduced) catabolism; NADP breakdown; NADP catabolic process
Parent terms: is a purine nucleotide catabolic process; is a NADP+ metabolic process; is a pyridine nucleotide catabolic process
Aspect: biological process
Evidence codes: IBA biological aspect of ancestor

Genes annotated directly (1):
- PA1823 (NADH pyrophosphatase): involved in, IBA
